ZNF852 (zinc finger protein 852)
Homo sapiens, ChEA3 tissue library, prostate

Content: genes co-expressed with the factor in samples of this tissue

Co-expressed genes (300):
ZNF197, ANKAR, HEATR5B, PHOSPHO2, CCNT2, TSLIG2, PTPN4, CARF, FNBP1P1, HTR2B, FAM117B, UBR3, BMPR2, TSGA10, ZCWPW2, CAPN7, ZNF501, HIBCH, MTND5P14, DNAJC27, ZNF502, HOXD3, ZNF620, TTC21B, RCOR3,
RAPGEF4, CLHC1, RP11-289A15.1, RP11-426K3.1, DCAF17, ATAD2B, RANBP2, COL6A6, DNAJC19P5, TRNT1, PLGLB1, GGNBP1, ARHGEF33, GCFC2, MTND5P28, MTND5P19, PFN4, UBE2FP1, AXDND1, RMDN2, ZPBP2, FTOP1, MTND4P26, AC079807.3, COX6CP14,
GCKR, ECEL1, RP11-311B14.1, VPS26BP1, RP11-479F13.1, MTND5P18, MTND3P2, MAP3K19, MIX23P3, PDE1A, ESPNL, MTND5P35, MRPS18AP1, REV1, MTND5P27, KRT8P15, SEC13P1, CCR3, MTATP6P26, TSEN2, EPB41L5, C2orf15, NEK10, POLHP1, KANSL1L,
RP11-395P16.1, RP13-1056D16.2, AC109829.1, PUS10, RPL21P32, NCOA1, MTND5P24, MTND4P23, EEF1B2P7, AC073410.1, RPL23AP36, AC094019.4, ADGRF3, AP000705.8, PTCD3, AC006461.2, ZNF81, MTATP6P17, USP37, RP11-586E1.1, IL36R, RP11-488L18.3, OR7E91P, CLEC4F, AC124914.3,
AC067945.3, RP11-365O16.5, EMX1, OXNAD1, MTATP6P16, LYG2, RP11-739N20.3, FAM228A, TLK1, PCBD2, RP11-690I21.1, CATSPERT, MAP3K2, AC140076.1, RP11-724O16.1, XYLB, MTCO2P16, TACR1, SLC30A8, RC3H1, FUCA1P1, XRN1, EPM2AIP1, EXOG, AC121251.1,
GPR55, KIDINS220, CIMIP2C, CPO, LCE5A, XXCOS-LUCA11.5, RPL18AP7, ACVR2B, TPMTP2, RP11-565J7.1, AC009303.3, RP11-55K22.2, MTCO1P17, NDUFAF4P3, RP11-366M4.11, RAB6D, STX17, NTSR2, TRIM67, SYN2, AGPS-DT, MTND4P10, ARL5A, AC074117.13, PUM2,
MTCO2P17, AC013264.1, CLASP2, AC108463.2, ECEL1P2, CRBN, MTCO3P17, CXCR2P1, AC105402.3, MTND5P9, ATP5MC2P3, AC007279.2, OR2L13, AC073415.2, ZNF90P1, PGAM1P4, AC073052.1, PDCL3P6, SNTG2, THUMPD2, CXCR6, AC105402.2, RAB6C, MTCO3P43, SPMIP3,
CREB1, ABCG8, RP11-401N16.2, GPR75, UBE2D3P2, AC092798.2, ZNG1B, PMS1, CHCHD2P5, FARP2, ZRANB3, SPAST, AC067940.1, VIT, RDH8, RP11-537E18.1, RP11-629F19.1, LYG1, STRN, RP11-27M5.1, SLC6A1, UCN, PPP2R2DP1, ZNF721, ABCG5,
KLHL23, RP11-287D1.3, ZNF141, AC007256.5, NPHP1, PIKFYVE, ASS1P2, MTND6P24, RP5-1087E8.2, VWC2L, CEP63, ALS2, MED28P3, ZNF514, MTND5P25, ZNF782, RP11-562I5.2, CTD-2272D18.2, FKBP7, IFT54, UBN2, ZNF621, RP11-290P14.2, TMPPE, AFF4,
RFX8, SLC35F5, RP5-935K16.2, RP11-341N2.5, AC012513.4, NONOP2, AC097359.2, RBM44, AC017028.1, ASPRV1, MYL6BP1, ALKAL2, CTD-2342N23.2, NECAP1P2, AC013399.3, ICOS, HMGB1P31, SLC4A5, AC090945.1, ARPC3P2, MTND3P17, RP11-462D18.2, MTND5P30, RP11-1029M24.4, RNF103,
AC009336.19, SLC22A14, ZNF717, SF3B1, NXPH2, FNIP1, PHB1P11, FAM194C, HOXD4, POMC, SULT1C2P2, RAPGEF6, ZSCAN23, CFL1P1, RPL23AP60, RP11-646I6.3, AC114760.1, KIAA0825, RP11-466F5.4, KAT2B, MTND4LP14, OXER1, RP11-32P22.1, RP11-815I22.1, RPL21P33,
SPATA31H1, RP11-29H23.6, RPL23AP92, SAP18P3, AC066692.3, ZNF780A, SNX18P4, AC011742.3, AC110754.3, SLC9A2, MTND3P5, AC083855.5, CDKL4, MTCO1P21, PTGES3P2, AC092664.1, AC068135.1, TET2, RBM5, IQCF1, MTCO1P54, SNX25P1, AC017078.1, RP11-111H13.1, AC007559.1
